Organism: Homo sapiens
Source: Alliance of Genome Resources disease annotations
Evidence codes: IAGP association of genotype and phenotype

Associated genes (1):
- GLMN (glomulin): implicated, IAGP PMID:11845407

Disease: glomus tumor
A hemangiopericytic tumor that is a mesenchymal neoplasm composed of cells that closely resemble the modified smooth muscle cells of the normal glomus body.
Identifier: DOID:2431
Synonyms: Glomangioma; Glomangiomas; glomus neoplasm; Glomus Tumors; glomus tumour
Parent terms: is a hemangiopericytic tumor; is a Vascular Tissue Neoplasms
Child terms with annotated genes: glomangioma (1)
